Relations of Homo sapiens CT45A6 in curated interaction databases, through Pathway Commons

CT45A6 interacts with E2F4 (BioGRID) [PMID 35253629]; HDAC6 (BioGRID) [PMID 35676659]; PRKN (BioGRID) [PMID 35256949].